Organism: Mus musculus
Source: Gene Ontology annotations
Aspect: biological process
Evidence codes: IEA electronic annotation; IEP expression pattern; IMP mutant phenotype; TAS traceable author statement

Genes annotated directly (4):
- Nfat5 (nuclear factor of activated T cells 5): involved in, TAS (occurs in kidney inner medulla collecting duct epithelial cell) PMID:24389345
- Jund (jun D proto-oncogene, AP-1 transcription factor subunit): involved in, IEA
- Umod (uromodulin): acts upstream of or within, IMP PMID:15522986
- Lrp11 (low density lipoprotein receptor-related protein 11): involved in, IEP (occurs in amygdala) PMID:25262641

Further genes annotated to more specific terms (3):
- Aqp2 (aquaporin 2)
- Avpr1a (arginine vasopressin receptor 1A)
- Sipa1 (signal-induced proliferation associated gene 1)

GO term: response to water deprivation
Any process that results in a change in state or activity of a cell or an organism (in terms of movement, secretion, enzyme production, gene expression, etc.) as a result of a water deprivation stimulus, prolonged deprivation of water.
Identifier: GO:0009414
Synonyms: response to dehydration; response to drought; response to thirst
Parent terms: is a response to stress; is a response to water
Child terms with annotated genes: cellular response to water deprivation (3)
